Set: Abnormal Cerebellum Vermis Morphology MP:0000864
Species: Mus musculus
Database: Enrichr library MGI Mammalian Phenotype Level 4 2024
Set type: genes associated with a phenotype
Resource: http://www.informatics.jax.org/

Genes (17):
Napa Tor1a En2 Fgf17 Pax6 Zic1 Ahi1 Clp1 Kcnj6 Ctnna2 Fgfr1 Zfp423 Zic4 Scyl1 Atxn7 En1 Pax5
